# Leukocyte, Choroid

Organism: Mus musculus
Source: CellMarker 2.0
Tissue: Choroid
Condition: normal

Marker genes (1):
- Ptprc (protein tyrosine phosphatase receptor type C): experiment (PMID 32268117)

Cell Ontology: CL:0000738
Papers: Single-Cell RNA Sequencing Maps Endothelial Metabolic Plasticity in Pathological Angiogenesis. Cell metabolism 2020 (PMID 32268117)
